Organism: Mus musculus
Source: Gene Ontology annotations
Aspect: biological process
Evidence codes: IMP mutant phenotype

Genes annotated directly (1):
- Tfap2a (transcription factor AP-2, alpha): involved in, IMP PMID:20150232

GO term: optic cup structural organization
The process that contributes to creating the structural organization of the optic cup. This process pertains to the physical shaping of the rudimentary structure.
Identifier: GO:0003409
Synonyms: optic cup structural organisation
Parent terms: is a anatomical structure arrangement; part of optic cup morphogenesis involved in camera-type eye development
